# calmodulin-dependent protein phosphatase activity

Organism: Candida dubliniensis CD36
Source: Gene Ontology annotations
Aspect: molecular function
Evidence codes: IEA electronic annotation

Catalysis of the reaction: protein serine/threonine phosphate + H2O = protein serine/threonine + phosphate, dependent on the presence of calcium-bound calmodulin.

Genes annotated directly (1):
- CNA1: enables, IEA

Identifier: GO:0033192
Synonyms: calcium- and calmodulin-dependent protein phosphatase activity; calcium/calmodulin-dependent protein phosphatase activity
Parent terms: is a calcium-dependent protein serine/threonine phosphatase activity
